# IFNª├

Organism: Homo sapiens
Source: LncTarD

Positively regulated targets (2):
- MAFTRR (MAF transcriptional regulator RNA): Acute graft versus host disease, transcriptional regulation, cell differentiation(-); PMID 34380104
- IFNG-AS1 (IFNG regulatory antisense RNA 1): Acute graft versus host disease, transcriptional regulation, cell differentiation(-); PMID 34380104
